Rods, Retina
Mus musculus, singleCellBase

Papers: Conditional deletion of Des1 in the Mouse retina does not impair the visual cycle in cones | Nucleome Dynamics during Retinal Development | Cell-Type-Specific Complement Expression in the Healthy and Diseased Retina | Comprehensive analysis of a Mouse model of spontaneous uveoretinitis using single-cell RNA sequencing | Single_cell RNA sequencing study of retinal immune regulators identified CD47 and CD59a expression in photoreceptors__mplications in subretinal immune regulation
Tissue: Retina

Markers, PMID 30645148 (1):
- Rho (rhodopsin)

Markers, PMID 31493975 (1):
Pde6a

Markers, PMID 31775049 (6):
Gnat1, Nr2e3, Nrl, Rbp3, Rcvrn, Rho

Markers, PMID 31843893 (5):
- Cnga1 (cyclic nucleotide gated channel alpha 1)
- Gnat1 (G protein subunit alpha transducin 1)
- Nr2e3 (nuclear receptor subfamily 2, group E, member 3)
- Nrl (neural retina leucine zipper gene)
- Rho (rhodopsin)

Markers, PMID 32166783 (9):
Sag, Gnat1, Nr2e3, Pdc, Gnb1, Gngt1, Cnga1, Nrl, Rho

Markers, PMID 32457148 (2):
Nrl, Rho

Markers, PMID 32734440 (11):
- Rho (rhodopsin)
- Cngb1 (cyclic nucleotide gated channel beta 1)
- Cnga1 (cyclic nucleotide gated channel alpha 1)
- Essrb
- Nr2e3 (nuclear receptor subfamily 2, group E, member 3)
- Gnat1 (G protein subunit alpha transducin 1)
- Cplx4 (complexin 4)
- Gabrr2 (gamma-aminobutyric acid type A receptor subunit rho 2)
- Nxnl1 (nucleoredoxin-like 1)
- Mef2c (myocyte enhancer factor 2C)
- Nrl (neural retina leucine zipper gene)
